vitamin B6 metabolic process
Macaca mulatta, Gene Ontology annotations

The chemical reactions and pathways involving any of the vitamin B6 compounds: pyridoxal, pyridoxamine and pyridoxine and the active form, pyridoxal phosphate.

Identifier: GO:0042816
Synonyms: vitamin B6 metabolism
Parent terms: is a vitamin metabolic process; is a pyridine-containing compound metabolic process
Child terms with annotated genes: pyridoxine metabolic process (1); vitamin B6 biosynthetic process (2); pyridoxal 5'-phosphate metabolic process (3)
Aspect: biological process
Evidence codes: IEA electronic annotation

Genes annotated directly (2):
- PDXK (pyridoxal kinase): involved in, IEA
- PNPO (pyridoxamine 5'-phosphate oxidase): involved in, IEA

Further genes annotated to more specific terms (1):
- ALPL (alkaline phosphatase, biomineralization associated)
